Set: TG(20:2n6/22:2(13Z,16Z)/20:3n6)
Species: Homo sapiens
Database: Harmonizome dataset HMDB Metabolites of Enzymes
Link: http://www.hmdb.ca/metabolites/HMDB53525
Set type: metabolite
Association: protein-metabolite associations by manual literature curation
Measurement: association by literature curation

Genes (34):
APOA1, APOA4, APOA5, APOB, APOC3, APOE, CD36, CEL, CES1, CETP, CPT1A, CPT1B, CPT2, DGAT1, DGAT2, LIPA, LIPC, LIPE, LIPF, LIPG, LPL, MGLL, MOGAT1, MOGAT2, MOGAT3,
MTTP, P4HB, PLB1, PNLIP, PNLIPRP1, PNLIPRP2, PNPLA3, PNPLA4, SLC27A1
